microRNA set: AUGCAAG
Species: Rattus norvegicus
Database: miEAA, miRBase Seed family mature

microRNAs (1):
rno-miR-300-3p
